Organism: Nakaseomyces glabratus CBS 138
Source: Gene Ontology annotations
Aspect: molecular function
Evidence codes: IEA electronic annotation

Genes annotated directly (1):
- CAGL0J10494g: enables, IEA

GO term: adenine phosphoribosyltransferase activity
Catalysis of the reaction: AMP + diphosphate = adenine + 5-phospho-alpha-D-ribose 1-diphosphate.
Identifier: GO:0003999
Parent terms: is a purine phosphoribosyltransferase activity
